PRKCQ-AS1 (Homo sapiens): relations recorded in curated interaction databases

PRKCQ-AS1 interacts with DDX39A (BioGRID) [PMID 32393512].